Transcription factor: ZNF785 (zinc finger protein 785)
Species: Homo sapiens
Database: ChEA3 tissue library, retina
Content: genes co-expressed with the factor in samples of this tissue

Co-expressed genes (300):
DET1, CHRNA7, ZNF286B, ARL10, LINC02210, MED28, KRABD5, HEMK1, ZNF280D, L3MBTL1, STARD9, ICE2, ZC3H8, FAM227A, AC024560.3, GTF2IRD2, ZNF605, FSD2, RYR3, ZNF546, POLR1HASP, ARPIN, DRC8, ZNF224, ZNF891,
DTWD1, TVP23A, TBCK, HEMK2, ZNF431, TM2D3, PRR3, LINS1, CSPG4P12, ZNF439, C15orf40, WDR72, GSDMB, ALG9, DDHD1, DRAXIN, ZNF397, RRN3P1, ZNF382, THAP6, ZBTB8B, GPALPP1, LRRC28, PDE10A, ZNF840P,
ZNF585A, AVIL, ZNF273, ZNF37BP, KATNBL1, ZNF8, GANC, ZNF529, CTD-2554C21.2, ZNF542P, ARMCX4, KCTD19, ZNF814, ZNF713, GFOD2, ZNF100, SLC1A6, ZNF445, NAIP, PAK1, ZNF334, RP11-111M22.2, KIN, RP11-437B10.1, GOLGA8J,
DNASE1, CHRM5, ZDHHC15, ABCB4, PIK3C3, RSPRY1, PEAK1, RSRP1, ABHD18, C2orf92, ZBTB8A, ZNF726, ZNF619, LRCH3, PPIP5K2, ZNF826P, EGFL8, ENTPD1, ZNF493, LRP2BP, DZANK1, CCDC90B, CEP43, GPR137C, RPAIN,
SYT16, ZNF620, PBX1, NRDE2, GATAD1, IBA57, CBR4, XKR4, DNM1P46, FARP1, TCEANC2, FRMD7, ZNF154, SEPTIN7P2, ZNF430, PINLYP, TTLL9, PLEKHA1, FRA10AC1, MYO15A, RIPOR2, ATP6AP1L, MTCO3P43, MEP1B, ZNF765,
RPS6KA5, ZNF285, ANGPT4, ARIH1, ZNF793, ZNF667, ZNF559, ZNF486, PARP6, ZNF429, TERF1, CSAD, FLVCR1, ADAT2, SFXN2, ZNF19, C17orf75, ABI2, ST8SIA4, USP33, S100PBP, DDX4, ZNF766, ZNF649, SCN11A,
ERICH6B, ZNF789, CYP4F35P, CACNA1E, KLHL7, AS3MT, PDE1B, OSGEP, ADCY10P1, RPP14, SEPTIN14, GOLGA8R, SKIDA1, ZNF85, DMAC2L, TUBGCP4, TPTEP1, CLK3, CTB-134H23.3, KANSL1L, HERC2P9, ZNHIT3, ZNF333, CTD-2542C24.2, ZNF43,
LHCGR, FAM221A, ANKDD1A, ZNF419, HINFP, ZNF226, ZNF527, EIF2AP4, TMEM231, ZNF506, EFHC1, ARHGAP28, DNM1P51, DHODH, AR, CRIPAK, E2F5, DISP2, MTND2P40, SLC35A5, CES4A, KATNAL2, KLF8, ZNF813, USP41P,
NKD1, ZNF788P, PTPN2, ZNF426, ZNF471, C2orf80, SECISBP2, ZNF225, BACH2, SLC6A4, CACNA1A, PDE3B, MTND3P10, MTHFD2L, CEP63, LY6G6E, GPR83, ODF2L, SOX5, ZNF677, SPINK9, ZSCAN2, PTGES3L, FER1L5, RUFY2,
MSANTD2, NEK5, MDM4, CDH8, CSMD2, FGF13, MED17, DPY19L3, ZBTB25, FIRRM, CCDC180, PRKXP1, HUNK, ZSCAN30, PLG, RTKN2, IGSF6, NPIPA1, GABPB2, SNX20, CEP164P1, GREB1, PLA2G4F, BMS1P1, CLEC2D,
MPV17L, TAMM41, ZKSCAN3, INTU, ZNF70, PGBD2, HYDIN2, GALC, KIAA1328, NOPCHAP1, RP11-313J2.1, ZNF558, LY6G5B, GLP1R, RP11-444E17.6, OR7D2, FAR2P2, LMBR1L, ZKSCAN7, GOLGA2P5, TBC1D7, OCM, NIBAN3, MUC5B, VWA5B1,
LRRC74A, CEP162, SCHIP1, CAPS, KCNK10, ZNF80, FER, AC136289.1, PAAF1, NDUFAF6, WEE2, ASXL3, B4GALNT2, RPAP2, ASRGL1, ABCD4, XRCC2, LHFPL5, CIBAR2, SLC5A11, BLOC1S6, CERS5, GSTM2, MTERF1, LRIG2
